GO term: negative regulation of complement activation, classical pathway
Species: Macaca mulatta
Database: Gene Ontology annotations
Description: Any process that stops, prevents, or reduces the frequency, rate or extent of complement activation by the classical pathway.
Identifier: GO:0045959
Synonyms: down regulation of complement activation, classical pathway; down-regulation of complement activation, classical pathway; downregulation of complement activation, classical pathway; negative regulation of complement cascade, classical pathway
Parent terms: is a negative regulation of humoral immune response mediated by circulating immunoglobulin; is a regulation of complement activation, classical pathway; is a negative regulation of complement activation
Regulates: negatively regulates complement activation, classical pathway
Aspect: biological process
Evidence codes: IBA biological aspect of ancestor; IEA electronic annotation

Genes annotated directly (1):
- C4BPB (complement component 4 binding protein beta): involved in, IEA

Genes annotated directly: involved in, IBA (5):
- C4BPA (complement component 4 binding protein alpha)
- CD46 (CD46 molecule)
- CR1 (complement C3b/C4b receptor 1)
- CR1L (complement C3b/C4b receptor 1 like)
- CR2 (complement C3d receptor 2)
